# ZNF454 (zinc finger protein 454)

Organism: Homo sapiens
Source: ChEA3 tissue library, hematopoietic
Content: genes co-expressed with the factor in samples of this tissue

Co-expressed genes (300):
ZBTB8B, E2F5, SVOP, MOGAT3, ALG3P1, IRF4, TTC21A, HCN1, YWHAQP5, TSPAN10, PCDHB11, RIMS2, TYRO3, MYO15A, SLC28A2, MOCS3, HAP1, HECTD1, ADAM29, RP11-640N20.1, RP5-961K14.2, RP11-471L13.3, GGT6, PIGR, GALR1,
RP11-347C12.3, TOGARAM2, ZIK1P1, RERG, CCDC40, SLC25A16, DDX25, MAPT, ONECUT3, MAP2K4, CTRC, FXNP2, RP11-680E19.1, KCTD19, PACRGL, PDE4C, HAMP, RSPH10B, ZNF19, DRAXIN, VSTM4, SLC5A5, WDR13, RPL31P63, PLPP2,
GTF2IRD1, AC092933.4, MOBP, RSPH10B2, ZNF530, CCDC27, TMEM130, LRRC74BNL, CHST6, KSR2, AC013470.8, C2orf69P4, WNT9B, NANOG, DNAH7, PRKN, PRR19, OR7D4, ATP6V0D2, PCDHA9, MAST1, INKA2, PCDHA10, TACC2, KIAA1210,
ZNF718, SSTR2, CCDC38, TMEM213, SLC30A3, RP11-753E22.3, RPL23AP10, TTC22, RPS4XP1, MRPS17P1, CFAP74, ZNF969P, MPV17L, ARHGAP8, ELOCP33, TERB1, TRAPPC5, LINC03042, SLC24A2, CLCN2, AS3MT, ATCAY, EEF1A1P11, SLC29A4, APOC1P1,
ZNF385C, CEACAM22P, FBXO27, SLC51A, FITM2, TCF23, DYNLT2, CCDC24, PANK1, NPHP1, SERF1A, PDP2, WFDC9, RP11-484L7.1, C3orf70, SCIN, Z97634.3, ZNF382, KCNB1, SANBR, HRK, GREB1, CNDP1, ANKS1B, SMYD4,
EEF1A1P9, CYP4F8, AC073065.3, TNNT2, PPP1R3G, DACT3, FAM227A, CATSPERB, PLA2G4C, KRT18P59, PRELP, HOGA1, BMPR1A, ZNF843, XKR4, POPDC1, ACTR6P1, NPFFR1, KRT36, APBB2, ZNF793, CA5A, RP11-2I17.1, TRIM73, GTF2IRD2,
SULT2A1, CATSPERG, RP11-307A17.2, AC009967.3, SLC12A8, PGBD5, SYP, TFAP4, BEX2, ADAMTS4, HCAR1, CCL16, RP11-382D8.5, SLITRK5, MKRN3, IFT22, CTD-2192J16.15, KCNK3, SLC60A2, PRR27, RUFY2, FAM221A, AC017079.3, LEP, TRMT10B,
USHBP1, THUMPD1, NLRP8, FUT2, CTC-543D15.1, ABCA8, KCNJ5, ZNF684, E2F3P2, IYD, FGD5P1, IAPP, RP11-365F18.3, PLA2G2C, FLJ42102, ITGA1, VSIG1, GLB1L3, STMND1, GHR, TMC7, KCNA7, ANKS4B, PNLIPRP1, CYP17A1,
MPLKIP, ZNF169, IQANK1, DUOX1, TSLIG3C, PCDHGA8, TIPE1, TRMT9B, CHDH, VWC2, MDS2, KCNH6, RPLP0P2, SLC1A6, ARPIN, CIBAR1P2, CA6, KLHL35, ASGR1, RP11-355O1.7, TRPV3, CA14, ZNF716, SYT12, TTC23,
MEIOC, EEF1A1P13, SHH, RPS3AP6, FFAR4, AC005086.2, SYNPO2L, PCDHB1, DENND2A, RP11-617J18.1, MTND1P20, CAMKMT, RBFOX3, CABP4, SULT1C4, PKD1L2, GSG1, DIPK2B, PCDHB16, RP11-124D2.7, FBXW10, BCAS4, LURAP1, ARK2C, SLC13A4,
RNF207, C2orf80, MYH7B, SLC7A14, ALDH8A1, CYP3A43, LRRD1, RP11-209M4.1, LGI1, HTR3B, FOXI3, BSND, PLA2R1, KLF8, CHRNB4, ZNF221, RP11-15G8.1, GJC1, CDH7, SAMD5, AC110926.4, SLC6A4, MGAT4C, TPTE2P2, VENTXP4,
TBX4, STAC2, HNRNPA1L3, ABCA9, ADGRG2, C5AR2, SLC16A10, AL645728.1, CCBE1, LAMB4, CACNB3, RP11-69L16.5, ZNF567, RP11-44F14.1, CAMK2B, CLN5, SLC52A1, ZDHHC8BP, CFAP300, ZNF419, SCN3B, ACER1, DEPDC4, SPATA21, VSTM2A
